# ETV1 (ETS variant transcription factor 1) (part 2 of 3)

Organism: Homo sapiens
Source: TFLink, small- and large-scale evidence

Targets, continued:
GPC2, GPC4, GPC6, GPCPD1, GPD2, GPER1, GPI, GPN1, GPN2, GPR107, GPR108, GPR137, GPR137B, GPR141, GPR146, GPR155, GPR157, GPR158, GPR160, GPR161, GPR17, GPR35, GPR37, GPR39, GPR63,
GPRC5B, GPRC5C, GPRIN1, GPS1, GPS2, GPSM3, GPT2, GPX1, GPX4, GPX5, GRAMD1A, GRAMD1B, GRAMD1C, GRAMD2B, GRAMD4, GRAP2, GRB10, GRB2, GRB7, GREB1, GREB1L, GRHL1, GRHL2, GRHL3, GRID2,
GRIN1, GRINA, GRIP2, GRK2, GRK4, GRK5, GRK6, GRM1, GRM7, GRN, GRPEL2, GRSF1, GRTP1, GRWD1, GSAP, GSDMA, GSDMD, GSE1, GSK3A, GSK3B, GSKIP, GSN, GSPT1, GSPT2, GSR,
GSTA4, GSTCD, GSTK1, GSTM4, GSTO1, GSTO2, GSTP1, GSTZ1, GTF2A1, GTF2B, GTF2E2, GTF2F1, GTF2H1, GTF2H2C, GTF2H3, GTF2H4, GTF2I, GTF2IRD1, GTF2IRD2B, GTF3A, GTF3C1, GTF3C2, GTF3C3, GTF3C4, GTF3C5,
GTF3C6, GTPBP10, GTPBP2, GTPBP3, GTPBP4, GTPBP8, GTSE1, GTSF1, GTSF1L, GUCA2A, GUCD1, GUCY1A1, GUCY1B1, GUF1, GUK1, GULP1, GUSB, GVQW3, GXYLT1, GXYLT2, GYPC, GYS1, GZF1, GZMM, H1-0,
H1-2, H1-4, H2AC11, H2AC12, H2AC20, H2AC21, H2AC6, H2AJ, H2AX, H2BC15, H2BC21, H2BC5, H2BC9, H3-3A, H3C1, H4C1, H6PD, HABP2, HABP4, HACD1, HADHA, HADHB, HAGHL, HAPSTR1, HARBI1,
HARS1, HARS2, HAS3, HASPIN, HAT1, HAUS1, HAUS2, HAUS3, HAUS4, HAUS6, HAUS8, HAVCR1, HAVCR2, HAX1, HBEGF, HBP1, HCFC1, HCFC1R1, HCLS1, HDAC1, HDAC10, HDAC11, HDAC2, HDAC3, HDAC4,
HDAC5, HDAC6, HDAC7, HDAC8, HDAC9, HDDC2, HDDC3, HDGF, HDGFL2, HDHD2, HDHD5, HDLBP, HEATR1, HEATR5A, HEATR5B, HEATR6, HEBP2, HECTD1, HECTD2, HECTD3, HECW1, HECW2, HEG1, HELB, HELQ,
HELZ, HELZ2, HEMK1, HENMT1, HEPACAM2, HEPH, HERC1, HERC3, HERC4, HERC5, HERC6, HERPUD1, HERPUD2, HES1, HES4, HES6, HESX1, HEXA, HEXB, HEXD, HEXIM1, HEXIM2, HEY1, HEY2, HGD,
HGH1, HGS, HGSNAT, HHAT, HHATL, HHEX, HIBCH, HIC1, HID1, HIF1AN, HIGD1A, HIGD2A, HIGD2B, HIKESHI, HINFP, HINT1, HINT3, HIP1, HIP1R, HIPK1, HIPK2, HIPK3, HIRA, HIRIP3, HIVEP1,
HJURP, HJV, HK1, HK2, HLA-B, HLA-DMA, HLCS, HLF, HM13, HMBOX1, HMBS, HMCN1, HMCN2, HMG20A, HMG20B, HMGA1, HMGA2, HMGB1, HMGB2, HMGCL, HMGCR, HMGCS2, HMGN1, HMGN2, HMGN4,
HMGN5, HMGXB3, HMGXB4, HMOX1, HMOX2, HNF4G, HNMT, HNRNPA0, HNRNPA2B1, HNRNPA3, HNRNPAB, HNRNPC, HNRNPD, HNRNPDL, HNRNPF, HNRNPH1, HNRNPK, HNRNPL, HNRNPLL, HNRNPM, HNRNPR, HNRNPU, HNRNPUL1, HNRNPUL2, HNRNPUL2-BSCL2,
HOMER1, HOMER2, HOMER3, HOMEZ, HOOK1, HOOK2, HOOK3, HOXA1, HOXA11, HOXA2, HOXA3, HOXA4, HOXA5, HOXA6, HOXA7, HOXB13, HOXB2, HOXB3, HOXB6, HOXB9, HOXC10, HOXC5, HOXC6, HOXD8, HPCAL1,
HPCAL4, HPF1, HPGD, HPN, HPS1, HPS5, HPS6, HR, HRAS, HRH1, HRK, HROB, HS1BP3, HS2ST1, HS3ST1, HS3ST2, HS3ST3A1, HS3ST3B1, HS3ST5, HS6ST1, HSBP1, HSCB, HSD11B1L, HSD17B11, HSD17B2,
HSD17B4, HSD3B1, HSD3B7, HSF1, HSF2BP, HSH2D, HSP90AA1, HSP90AB1, HSP90B1, HSPA14, HSPA1A, HSPA1B, HSPA1L, HSPA4, HSPA8, HSPA9, HSPB1, HSPB6, HSPBAP1, HSPBP1, HSPD1, HSPE1, HSPE1-MOB4, HSPG2, HSPH1,
HTATSF1, HTD2, HTR3E, HTR7, HTRA1, HTRA2, HTT, HUNK, HUS1, HUWE1, HYAL3, HYCC2, HYI, HYLS1, HYOU1, HYPK, IAH1, IARS1, IARS2, IBA57, IBTK, ICA1, ICA1L, ICAM1, ICAM3,
ICAM4, ICE1, ICE2, ICMT, ID1, ID2, IDE, IDH1, IDH3A, IDH3B, IDH3G, IDI1, IDNK, IDO1, IDUA, IER2, IER3IP1, IER5, IFFO2, IFI16, IFI27L1, IFIH1, IFITM1, IFITM2, IFNAR1,
IFNAR2, IFNGR1, IFNGR2, IFT122, IFT140, IFT20, IFT22, IFT25, IFT27, IFT38, IFT43, IFT46, IFT52, IFT56, IFT70B, IFT74, IFT80, IFT81, IFT88, IFTAP, IGBP1, IGDCC3, IGF1, IGF1R, IGF2,
IGF2BP1, IGF2BP2, IGF2BP3, IGF2R, IGFBP3, IGFBP6, IGFBP7, IGFL4, IGFLR1, IGHMBP2, IGKC, IGLV3-19, IGLV3-21, IGLV3-32, IGSF3, IGSF8, IGSF9B, IHH, IK, IKBIP, IKBKB, IKBKE, IKBKG, IKZF2, IKZF4,
IKZF5, IL10RB, IL11RA, IL13RA1, IL13RA2, IL15, IL17RA, IL17RC, IL17RD, IL18, IL18R1, IL18RAP, IL1R1, IL1RAP, IL2, IL20RA, IL21R, IL23A, IL2RG, IL38, IL4R, IL5, IL5RA, IL6R, IL6ST,
IL7, ILDR1, ILDR2, ILF2, ILF3, ILK, ILKAP, ILRUN, IMMT, IMP3, IMP4, IMPA1, IMPA2, IMPDH1, INA, INAFM1, INAFM2, INAVA, INCENP, INF2, ING1, ING2, ING3, ING4, ING5,
INHBA, INIP, INKA2, INMT, INMT-MINDY4, INO80, INO80B, INO80B-WBP1, INO80C, INO80E, INPP1, INPP4A, INPP4B, INPP5A, INPP5B, INPP5E, INPP5F, INPP5K, INPPL1, INSIG1, INSIG2, INSL6, INSR, INTS1, INTS10,
INTS11, INTS12, INTS13, INTS14, INTS15, INTS2, INTS3, INTS4, INTS5, INTS6, INTS8, INTS9, INVS, IP6K2, IPMK, IPO11, IPO13, IPO4, IPO5, IPO7, IPO8, IPPK, IQANK1, IQCB1, IQCE,
IQCH, IQCK, IQCN, IQGAP1, IQGAP2, IQGAP3, IQSEC1, IQSEC2, IRAK1, IREB2, IRF1, IRF2, IRF2BP1, IRF2BP2, IRF2BPL, IRF3, IRF5, IRF6, IRF7, IRGQ, IRS2, IRX3, IRX4, IRX5, IRX6,
ISCA1, ISCU, ISG15, ISG20, ISG20L2, ISL2, ISLR2, IST1, ISX, ISY1, ISYNA1, ITCH, ITFG1, ITFG2, ITGA1, ITGA11, ITGA2, ITGA3, ITGA5, ITGA6, ITGA7, ITGA8, ITGAE, ITGAV, ITGB1,
ITGB1BP1, ITGB2, ITGB3BP, ITGB4, ITGB5, ITGB8, ITGBL1, ITK, ITM2A, ITM2B, ITM2C, ITPA, ITPKB, ITPKC, ITPR1, ITPR2, ITPR3, ITPRID1, ITPRID2, ITPRIP, ITPRIPL2, ITSN1, ITSN2, IVD, IVNS1ABP,
IWS1, IZUMO1, IZUMO4, JADE1, JADE2, JAG1, JAGN1, JAK1, JAK2, JKAMP, JMJD1C, JMJD4, JMJD6, JMJD8, JMY, JOSD1, JOSD2, JPH1, JPH3, JPH4, JPT1, JPT2, JRK, JRKL, JUN,
JUNB, JUND, KANK1, KANK2, KANSL1, KANSL1L, KANSL2, KANSL3, KANTR, KARS1, KASH5, KAT14, KAT2B, KAT5, KAT6A, KAT7, KATNA1, KATNAL2, KATNIP, KAZALD1, KAZN, KBTBD11, KBTBD2, KBTBD3, KBTBD4,
KBTBD8, KCMF1, KCNA6, KCNA7, KCNAB2, KCNB1, KCNC3, KCNC4, KCND2, KCND3, KCNG3, KCNG4, KCNH2, KCNH3, KCNH8, KCNIP1, KCNIP2, KCNIP3, KCNIP4, KCNJ11, KCNJ15, KCNJ2, KCNJ5-AS1, KCNJ6, KCNK15,
KCNK6, KCNMB3, KCNN2, KCNN4, KCNQ2, KCNS2, KCNS3, KCNT2, KCTD10, KCTD11, KCTD14, KCTD15, KCTD16, KCTD18, KCTD2, KCTD20, KCTD21, KCTD5, KDELR1, KDELR2, KDELR3, KDF1, KDM1A, KDM1B, KDM2A,
KDM2B, KDM3A, KDM3B, KDM4A, KDM4C, KDM5A, KDM5B, KDM5C, KDM5D, KDM6B, KDM7A, KDSR, KEAP1, KGD4, KHDC1, KHDC4, KHDRBS1, KHDRBS3, KHK, KHNYN, KHSRP, KIAA0040, KIAA0232, KIAA0319L, KIAA0586,
KIAA0753, KIAA0825, KIAA1143, KIAA1191, KIAA1217, KIAA1328, KIAA1549, KIAA1586, KIAA1671, KIAA1958, KIAA2012, KIAA2013, KICS2, KIF11, KIF13A, KIF14, KIF15, KIF16B, KIF18A, KIF18B, KIF1A, KIF1B, KIF20B, KIF21A, KIF23,
KIF26B, KIF27, KIF2A, KIF2C, KIF3B, KIF4A, KIF5C, KIF6, KIF9, KIFC1, KIFC2, KIFC3, KIN, KITLG, KIZ, KLC1, KLC2, KLF10, KLF11, KLF13, KLF15, KLF16, KLF2, KLF3, KLF4,
KLF5, KLF7, KLHDC10, KLHDC2, KLHDC3, KLHDC4, KLHDC8A, KLHDC9, KLHL17, KLHL18, KLHL2, KLHL20, KLHL21, KLHL22, KLHL23, KLHL24, KLHL27, KLHL28, KLHL32, KLHL35, KLHL36, KLHL42, KLHL5, KLHL6, KLHL8,
KLHL9, KLK13, KLK2, KLK3, KLK8, KLLN, KLRG1, KLRK1, KMO, KMT2A, KMT2B, KMT2C, KMT2D, KMT2E, KMT5A, KMT5B, KNDC1, KNOP1, KNSTRN, KNTC1, KPNA1, KPNA3, KPNA4, KPNB1, KPTN,
KRABD2, KRABD3, KRCC1, KRI1, KRIT1, KRR1, KRT10, KRT10-AS1, KRT15, KRT18, KRT19, KRT2, KRT27, KRT7, KRT79, KRT8, KRT80, KRTAP1-5, KRTAP10-5, KRTAP10-6, KRTAP12-3, KRTAP2-3, KRTAP2-4, KRTCAP2, KRTCAP3,
KSR1, KTI12, KTN1, KXD1, KYAT1, KYAT3, L2HGDH, L3HYPDH, L3MBTL1, LACC1, LACTB, LACTB2, LAD1, LAMA2, LAMA3, LAMA4, LAMB1, LAMB2, LAMB3, LAMC1, LAMC2, LAMP1, LAMTOR1, LAMTOR2, LAMTOR3,
LAMTOR4, LAMTOR5, LANCL2, LAP3, LAPTM4A, LAPTM4B, LARGE1, LARP1, LARP4, LARP4B, LARP7, LARS1, LARS2, LAS1L, LASP1, LAT, LAT2, LATS1, LATS2, LBH, LBHD1, LBR, LBX1, LBX2, LCA5,
LCA5L, LCK, LCMT2, LCN8, LCOR, LCORL, LDAF1, LDAH, LDB1, LDB2, LDHA, LDHB, LDLR, LDLRAD2, LDLRAD3, LDLRAD4, LDLRAP1, LEF1, LEKR1, LEMD1, LEMD2, LEMD3, LENG8, LEO1, LEPR,
LEPROT, LEPROTL1, LETM1, LETM2, LETMD1, LFNG, LGALS1, LGALS12, LGALS3, LGALS3BP, LGALS8, LGI1, LHB, LHFPL5, LHFPL6, LHPP, LHX1, LHX2, LHX9, LIAS, LIFR, LIG1, LIG4, LIMA1, LIMCH1,
LIMD1, LIMD2, LIMK1, LIMK2, LIMS1, LIN28A, LIN37, LIN54, LIN7A, LIN7B, LIN7C, LIN9, LINC02961, LINS1, LIPA, LIPC, LIPE, LIPT1, LITAF, LLGL1, LLGL2, LLPH, LMAN1L, LMAN2, LMBR1,
LMBR1L, LMBRD1, LMBRD2, LMF1, LMF2, LMNA, LMNB1, LMNB2, LMNTD2, LMO2, LMO7, LMTK3, LMX1B, LNP1, LNPEP, LNPK, LNX1, LNX2, LOC102723971, LOC112694756, LOC441493, LOC645967, LOC730098, LONP1, LONP2,
LONRF1, LONRF3, LOX, LOXL2, LOXL3, LPAR2, LPAR6, LPCAT1, LPCAT3, LPCAT4, LPGAT1, LPIN2, LPIN3, LPP, LPXN, LRATD2, LRBA, LRCH1, LRCH4, LRFN2, LRFN3, LRFN4, LRIF1, LRIG1, LRIG2,
LRIG3, LRIT3, LRMDA, LRP10, LRP11, LRP12, LRP2BP, LRP3, LRP5, LRP5L, LRP6, LRR1, LRRC1, LRRC14, LRRC2, LRRC23, LRRC24, LRRC26, LRRC27, LRRC28, LRRC31, LRRC36, LRRC37A3, LRRC40, LRRC41,
LRRC42, LRRC45, LRRC46, LRRC47, LRRC49, LRRC56, LRRC57, LRRC58, LRRC59, LRRC61, LRRC70, LRRC71, LRRC74B, LRRC75B, LRRC8A, LRRC8B, LRRC8C, LRRC8D, LRRC8E, LRRCC1, LRRFIP1, LRRFIP2, LRRIQ3, LRRK1, LRRN4CL,
LRRTM3, LRSAM1, LRTOMT, LRWD1, LSG1, LSM1, LSM10, LSM14A, LSM14B, LSM4, LSM5, LSM7, LSM8, LSMEM1, LSP1, LSR, LTAP1, LTB4R, LTBP1, LTBP3, LTBP4, LTBR, LTN1, LTO1, LTV1,
LUC7L, LUC7L2, LUC7L3, LUM, LUZP1, LXN, LY6G5C, LY6K, LYAR, LYL1, LYN, LYNX1, LYPD1, LYPD5, LYPD6, LYPD6B, LYPLA1, LYPLA2, LYRM1, LYRM2, LYRM4, LYSET, LYSMD1, LYSMD3, LYSMD4,
LYST, LZIC, LZTFL1, LZTR1, LZTS2, M1AP, M6PR, MAB21L2, MAB21L3, MAB21L4, MACF1, MACIR, MACO1, MACROD1, MACROH2A1, MAD1L1, MAD2L1, MAD2L1BP, MAD2L2, MADCAM1, MADD, MAEA, MAEL, MAF, MAF1,
MAFA, MAFB, MAFF, MAFK, MAGEA10, MAGEA12, MAGEB1, MAGEB2, MAGEC1, MAGEC2, MAGED1, MAGED2, MAGEF1, MAGI1, MAGI2, MAGOH, MAGOHB, MAIP1, MAJIN, MAK16, MALL, MALRD1, MALT1, MAML1, MAML3,
MAN1A2, MAN1C1, MAN2A1, MAN2A2, MAN2B2, MAN2C1, MANBA, MANBAL, MANEA, MANEAL, MANF, MANSC1, MAP1A, MAP1B, MAP1LC3B, MAP1S, MAP2K1, MAP2K2, MAP2K3, MAP2K4, MAP2K5, MAP2K6, MAP3K1, MAP3K11, MAP3K12,
MAP3K13, MAP3K20, MAP3K3, MAP3K4, MAP3K5, MAP3K6, MAP3K7, MAP3K7CL, MAP4K1, MAP4K2, MAP4K3, MAP4K4, MAP4K5, MAP6D1, MAP7, MAP7D1, MAP9, MAPDA, MAPK1, MAPK10, MAPK11, MAPK12, MAPK13, MAPK14, MAPK1IP1L,
MAPK6, MAPK7, MAPK8IP1, MAPK8IP3, MAPK9, MAPKAP1, MAPKAPK3, MAPRE2, MAPT, MARCHF10, MARCHF2, MARCHF3, MARCHF5, MARCHF6, MARCHF7, MARCHF9, MARF1, MARK1, MARK2, MARK3, MARK4, MARS1, MARVELD1, MARVELD2, MASP1,
MASP2, MAST1, MAST3, MAST4, MASTL, MAT2A, MAT2B, MATCAP2, MATN1, MATN2, MATR3, MAU2, MAZ, MB, MBD1, MBD2, MBD3L1, MBD4, MBD5, MBD6, MBLAC2, MBNL1, MBNL3, MBOAT7, MBP,
MBTD1, MBTPS2, MCAM, MCAT, MCC, MCCC2, MCEE, MCF2L, MCF2L2, MCFD2, MCL1, MCM10, MCM2, MCM3, MCM3AP, MCM4, MCM5, MCM6, MCM7, MCM8, MCM9, MCMBP, MCOLN1, MCPH1, MCRIP1,
MCRIP2, MCRS1, MCTP1, MCTP2, MCTS1, MCU, MCUB, MCUR1, MDC1, MDFI, MDFIC, MDGA1, MDH1, MDH2, MDM2, MDM4, MDN1, MDP1, ME2, MEA1, MEAF6, MEAK7, MECOM, MECR, MED10,
MED11, MED12, MED12L, MED13L, MED14, MED15, MED16, MED17, MED18, MED20, MED22, MED23, MED24, MED28, MED29, MED30, MED31, MED4, MED6, MED7, MED8, MEF2A, MEF2B, MEF2C, MEF2D,
MEGF8, MEIS1, MEIS2, MEIS3, MELK, MEMO1, MEN1, MEPCE, MERTK, MESD, MET, METAP1, METAP1D, METAP2, METRN, METRNL, METTL13, METTL14, METTL15, METTL17, METTL18, METTL21A, METTL23, METTL24, METTL25,
METTL25B, METTL26, METTL27, METTL2A, METTL2B, METTL3, METTL4, METTL5, METTL6, METTL8, METTL9, MEX3A, MEX3C, MFAP1, MFAP2, MFAP3, MFAP3L, MFAP4, MFF, MFHAS1, MFN1, MFN2, MFSD1, MFSD11, MFSD12,
MFSD2A, MFSD6, MFSD6L, MFSD8, MGA, MGAT1, MGAT2, MGAT4B, MGAT5, MGAT5B, MGLL, MGME1, MGMT, MGP, MGRN1, MGST2, MGST3, MIA, MIA2, MIA3, MIB1, MIB2, MICAL1, MICAL2, MICAL3,
MICALL1, MICALL2, MICB, MICOS10, MICOS10-NBL1, MICOS13, MICU2, MICU3, MIDEAS, MIDN, MIEF1, MIEF2, MIEN1, MIER1, MIER2, MIER3, MIF, MIF4GD, MIGA1, MIGA2, MILR1, MIMS1, MINDY1, MINDY2, MINDY3,
MINPP1, MIOS, MIP, MIPEP, MIR1915HG, MIS12, MIS18BP1, MISFA, MISO1, MISP3, MITD1, MITF, MKI67, MKKS, MKLN1, MKNK1, MKNK2, MKRN1, MKRN2, MKRN2OS, MKRN3, MKS1, MKX, MLEC, MLF2,
MLH1, MLIP, MLKL, MLLT1, MLLT10, MLLT6, MLPH, MLST8, MLX, MLYCD, MMAA, MMADHC, MME, MMP10, MMP15, MMP16, MMP19, MMP2, MMP24OS, MMP25, MMP28, MMP8, MMRN2, MMS22L, MMUT,
MNAT1, MND1, MNMIP1, MNT, MNX1, MOAP1, MOB1A, MOB1B, MOB2, MOB3A, MOB3C, MOB4, MOCOS, MOCS3, MOGAT2, MOGS, MOK, MON1B, MON2, MORC2, MORC3, MORF4L1, MORF4L2, MORN1, MORN3,
MOSMO, MOSPD3, MPC1, MPC2, MPDU1, MPDZ, MPG, MPHOSPH10, MPHOSPH6, MPHOSPH8, MPHOSPH9, MPI, MPLKIP, MPND, MPP4, MPPE1, MPPED2, MPZL1, MPZL3, MR1, MRAS, MRC2, MRE11, MREG, MRGPRX4,
MRM1, MRM2, MROH1, MROH6, MROH8, MRPL1, MRPL10, MRPL11, MRPL12, MRPL13, MRPL16, MRPL17, MRPL18, MRPL20, MRPL21, MRPL24, MRPL27, MRPL28, MRPL3, MRPL30, MRPL33, MRPL34, MRPL38, MRPL39, MRPL4,
MRPL40, MRPL41, MRPL43, MRPL44, MRPL46, MRPL47, MRPL48, MRPL49, MRPL50, MRPL51, MRPL52, MRPL53, MRPL54, MRPL58, MRPL9, MRPS10, MRPS11, MRPS12, MRPS14, MRPS16, MRPS18A, MRPS18B, MRPS18C, MRPS2, MRPS21,
MRPS22, MRPS23, MRPS24, MRPS26, MRPS27, MRPS28, MRPS30, MRPS31, MRPS33, MRPS34, MRPS35, MRRF, MRTFA, MRTO4, MS4A14, MS4A7, MSANTD2, MSANTD3, MSANTD4, MSH3, MSH5, MSH6, MSI2, MSL2, MSL3,
MSMB, MSMO1, MSMP, MSN, MSRB1, MSRB2, MSRB3, MST1, MST1R, MSX1, MT2A, MTA2, MTAP, MTARC1, MTBP, MTCH1, MTCH2, MTCL1, MTCL2, MTDH, MTERF1, MTERF3, MTERF4, MTF1, MTF2,
MTFMT, MTFP1, MTFR1L, MTFR2, MTG1, MTG2, MTHFD1, MTHFD1L, MTHFD2, MTHFD2L, MTHFR, MTHFS, MTIF2, MTIF3, MTMR10, MTMR12, MTMR14, MTMR2, MTMR4, MTMR8, MTMR9, MTNAP1, MTOR, MTPAP, MTPN,
MTR, MTRES1, MTRF1, MTRF1L, MTRFR, MTRR, MTSS1, MTTP, MTUS1, MTX1, MTX2, MUC1, MUC12, MUL1, MUS81, MUSK, MUTYH, MVB12A, MXD1, MXD4, MXI1, MXRA7, MYADM, MYBBP1A, MYBL1,
MYBPC1, MYC, MYCBP, MYD88, MYEF2, MYEOV, MYG1, MYH9, MYL11, MYL12A, MYL12B, MYL5, MYL6, MYL6B, MYLIP, MYLK, MYLK4, MYNN, MYO10, MYO15B, MYO18A, MYO18B, MYO19, MYO1B, MYO1C,
MYO1D, MYO5A, MYO5B, MYO5C, MYO6, MYO7A, MYO9B, MYPN, MYRIP, MZB1, MZF1, MZT1, MZT2A, N4BP1, N4BP2, N4BP2L1, N4BP2L2, N4BP3, NAA10, NAA15, NAA20, NAA30, NAA35, NAA38, NAA40,
NAA50, NAA60, NAA80, NAALADL2, NAB1, NAB2, NABP1, NABP2, NACA, NACC1, NACC2, NADK, NADK2, NADSYN1, NAE1, NAF1, NAGK, NAGLU, NAGPA, NAIF1, NALF2, NAMPT, NANOS1, NANOS3, NANP,
NANS, NAP1L1, NAP1L6P, NAPA, NAPEPLD, NAPG, NAPRT, NARF, NARS1, NARS2, NASP, NAT10, NAT14, NAT9, NATD1, NAV1, NAV2, NAV3, NAXD, NAXE, NBAS, NBDY, NBEAL1, NBEAL2, NBL1,
NBN, NBPF11, NBPF12, NBR1, NCAM1, NCAM2, NCAPD2, NCAPD3, NCAPG, NCAPG2, NCAPH2, NCBP1, NCBP2, NCBP2AS2, NCBP3, NCCRP1, NCDN, NCEH1, NCK1, NCK2, NCKAP1, NCKAP5L, NCKIPSD, NCLN, NCOA1,
NCOA2, NCOA3, NCOA7, NCOR1, NCOR2, NCR1, NCR3LG1, NCS1, NCSTN, NDC1, NDC80, NDE1, NDEL1, NDFIP2, NDOR1, NDRG1, NDRG2, NDST1, NDST2, NDUFA1, NDUFA10, NDUFA11, NDUFA12, NDUFA13, NDUFA2,
NDUFA3, NDUFA9, NDUFAB1, NDUFAF1, NDUFAF3, NDUFAF4, NDUFAF6, NDUFAF7, NDUFAF8, NDUFB1, NDUFB10, NDUFB3, NDUFB5, NDUFB6, NDUFB7, NDUFB9, NDUFC1, NDUFC2, NDUFC2-KCTD14, NDUFS1, NDUFS2, NDUFS3, NDUFS4, NDUFS5, NDUFS7,
NDUFV2, NDUFV3, NECAB3, NECAP1, NECAP2, NECTIN1, NECTIN2, NEDD1, NEDD4, NEDD4L, NEDD8, NEDD8-MDP1, NEDD9, NEGR1, NEIL2, NEK11, NEK3, NEK5, NEK6, NEK7, NEK8, NEK9, NELFA, NELFB, NELFCD,
NELFE, NELL2, NEMP1, NEMP2, NEO1, NES, NETO1, NEU1, NEU3, NEURL2, NEUROD1, NF1, NFASC, NFAT5, NFATC1, NFATC2, NFATC2IP, NFATC3, NFATC4, NFE2L1, NFE2L2, NFIA, NFIB, NFIC, NFIX,
NFKB1, NFKB2, NFKBIA, NFKBIB, NFKBID, NFKBIE, NFKBIL1, NFKBIZ, NFS1, NFU1, NFX1, NFXL1, NFYA, NFYB, NFYC, NGEF, NGLY1, NGRN, NHERF1, NHERF2, NHLRC1, NHLRC2, NHLRC3, NHLRC4, NHS,
NHSL1, NHSL3, NIBAN2, NIBAN3, NICN1, NIF3L1, NIFK, NIN, NINJ1, NINJ2, NIP7, NIPA1, NIPA2, NIPAL1, NIPAL2, NIPAL3, NIPBL, NIPSNAP1, NIT1, NIT2, NKAIN1, NKAIN3, NKAIN4, NKAP, NKAPD1,
NKD1, NKIRAS1, NKIRAS2, NKX2-1, NKX2-2, NKX3-1, NLE1, NLGN1, NLGN2, NLGN4Y, NLK, NLN, NLRP1, NLRP14, NLRP3, NLRX1, NMD3, NME1, NME2, NME3, NME6, NME7, NME9, NMNAT1, NMNAT2,
NMRAL1, NMRK1, NMT1, NMT2, NMU, NMUR1, NNAT, NNMT, NNT, NOA1, NOAZFP, NOC2L, NOC3L, NOCT, NOD1, NOG, NOL10, NOL11, NOL12, NOL3, NOL4L, NOL6, NOL7, NOL8, NOL9,
NOLC1, NOM1, NONO, NOP10, NOP14, NOP16, NOP2, NOP53, NOP56, NOP9, NOPCHAP1, NOS3, NOSIP, NOSTRIN, NOTCH1, NOTUM, NOX5, NOXA1, NOXO1, NPAS2, NPAS3, NPAT, NPC1, NPDC1, NPEPL1,
NPFF, NPHP3, NPHP4, NPIPB2, NPL, NPLOC4, NPM3, NPNT, NPRL2, NPTN, NPW, NQO1, NQO2, NR1D1, NR1D2, NR1H2, NR1H3, NR2C2, NR2F1, NR2F2, NR2F6, NR3C1, NR4A1, NR4A2, NR4A3,
NR6A1, NRBP2, NRDC, NRDE2, NREP, NRF1, NRG1, NRG2, NRIP1, NRM, NRN1, NRN1L, NRP1, NRP2, NRROS, NRSN2, NRXN3, NSA2, NSD1, NSD2, NSD3, NSFL1C, NSL1, NSMAF, NSMCE1,
NSMCE2, NSMCE4A, NSUN2, NSUN3, NSUN4, NSUN5, NSUN6, NT5C, NT5DC1, NT5DC2, NT5DC3, NT5M, NTAN1, NTAQ1, NTF3, NTHL1, NTM, NTMT1, NTN4, NTNG1, NTNG2, NTPCR, NTRK1, NTRK2, NTRK3,
NUB1, NUBP1, NUBP2, NUCB1, NUCB2, NUCLEOLIN, NUDC, NUDCD1, NUDCD3, NUDT1, NUDT12, NUDT13, NUDT15, NUDT16L1, NUDT17, NUDT18, NUDT19, NUDT2, NUDT21, NUDT22, NUDT3, NUDT4, NUDT4B, NUDT5, NUDT6,
NUDT7, NUDT8, NUF2, NUFIP1, NUMA1, NUMB, NUMBL, NUP107, NUP133, NUP153, NUP155, NUP160, NUP210, NUP210L, NUP214, NUP35, NUP37, NUP42, NUP43, NUP50, NUP54, NUP58, NUP85, NUP88, NUP93,
NUP98, NUPR1, NUS1, NUTF2, NUTM1, NVL, NWD1, NXN, NXNL2, NXPE2, NXPE3, NXPH1, NXT1, NXT2, NYAP1, OAF, OARD1, OAS3, OAZ3, OBI1, OCC1, OCEL1, OCIAD1, OCIAD2, OCLN,
ODAD1, ODAD3, ODAD4, ODAPH, ODC1, ODF2, ODR4, OFD1, OGA, OGFOD1, OGFOD2, OGFOD3, OGFR, OGFRL1, OGG1, OGT, OLA1, OLFM1, OLFML2B, OLIG1, OMA1, OPA1, OPHN1, OPLAH, OPN3,
OPRL1, OPTN, OR2AT4, OR4D9, OR56A3, OR6N1, OR9Q1, ORAI1, ORAI2, ORAI3, ORC1, ORC2, ORC3, ORC4, ORC5, ORMDL1, ORMDL3, OS9, OSBPL10, OSBPL11, OSBPL1A, OSBPL2, OSBPL3, OSBPL5, OSBPL7,
OSBPL8, OSBPL9, OSCAR, OSCP1, OSER1, OSGEPL1, OSGIN1, OSGIN2, OSMR, OSR2, OST4, OSTC, OSTF1, OSTM1, OTOR, OTUB1, OTUD1, OTUD5, OTUD6B, OTUD7B, OTULIN, OTX1, OVCA2, OVGP1, OVOL2,
OXCT1, OXLD1, OXNAD1, OXR1, OXSM, OXSR1, P2RX1, P2RX4, P2RX5, P2RX6, P2RY1, P2RY6, P3H3, P3H4, P4HA1, P4HA2, P4HB, P4HTM, PA2G4, PAAF1, PAAT, PABPC1, PABPC1L, PABPC4, PABPC4L,
PABPC5, PACC1, PACRG, PACS1, PACS2, PACSIN2, PADI1, PAF1, PAFAH1B1, PAFAH1B2, PAFAH1B3, PAFAH2, PAICS, PAIP1, PAIP2, PAK1, PAK1IP1, PAK2, PAK4, PALB2, PALD1, PALLD, PALM2AKAP2, PALMD, PALS1,
PALS2, PAM, PAN2, PAN3, PANK1, PANK2, PANK3, PANO1, PANX1, PAOX, PAPOLA, PAPSS1, PAQR4, PAQR8, PAQR9, PARD3, PARD3B, PARD6A, PARD6B, PARD6G, PARG, PARK7, PARL, PARM1, PARN,
PARP1, PARP10, PARP11, PARP12, PARP16, PARP2, PARP3, PARP4, PARP6, PARP8, PARP9, PARPBP, PARS2, PARVA, PARVB, PARVG, PASK, PATE2, PATJ, PATL1, PATL2, PATZ1, PAWR, PAX6, PAX9,
PAXIP1, PAXX, PBK, PBRM1, PBX1, PBX2, PBX3, PCBD1, PCBD2, PCBP1, PCBP2, PCBP4, PCCA, PCDH1, PCDH18, PCDH20, PCDH8, PCDH9, PCDHGA3, PCDHGB1, PCED1A, PCED1B, PCF11, PCGF1, PCGF2,
PCGF3, PCGF6, PCID2, PCIF1, PCLAF, PCLO, PCM1, PCMT1, PCMTD2, PCNA, PCNP, PCNT, PCNX1, PCNX2, PCNX3, PCNX4, PCOLCE, PCSK4, PCSK5, PCSK7, PCSK9, PCTP, PCYOX1L, PCYT1A, PCYT2,
PDAP1, PDCD10, PDCD11, PDCD1LG2, PDCD2, PDCD4, PDCD5, PDCD6, PDCD6IP, PDCD7, PDCL, PDCL3, PDE10A, PDE11A, PDE12, PDE1B, PDE2A, PDE4A, PDE4B, PDE4C, PDE4D, PDE5A, PDE6D, PDE8A, PDE9A,
PDF, PDGFA, PDGFB, PDGFC, PDGFRA, PDGFRB, PDHX, PDIA3, PDIA4, PDIA6, PDK1, PDK3, PDLIM4, PDLIM5, PDLIM7, PDP1, PDP2, PDPK1, PDPR, PDRG1, PDS5A, PDS5B, PDSS1, PDSS2, PDXK,
PDZD11, PDZD2, PDZD7, PDZD8, PDZRN3, PEA15, PEAK1, PEAK3, PEAR1, PEBP4, PEDS1, PEDS1-UBE2V1, PEF1, PELI2, PELI3, PELO, PEMT, PENK, PER1, PER2, PER3, PERM1, PERP, PES1, PET100,
PET117, PEX1, PEX10, PEX11B, PEX12, PEX13, PEX14, PEX16, PEX2, PEX26, PEX3, PEX39, PEX5, PEX6, PEX7, PFAS, PFDN2, PFDN5, PFDN6, PFKFB1, PFKFB2, PFKFB3, PFKFB4, PFKL, PFKM,
PFKP, PFN1, PFN2, PFN3, PGAM5, PGAP2, PGAP3, PGAP4, PGAP6, PGBD1, PGBD2, PGBD3, PGBD4, PGBD5, PGC, PGD, PGGT1B, PGK1, PGM1, PGM2, PGM3, PGP, PGPEP1, PGRMC1, PGS1,
PHACTR2, PHACTR4, PHAF1, PHAX, PHB2, PHC1, PHC2, PHC3, PHETA1, PHF1, PHF11, PHF12, PHF13, PHF14, PHF19, PHF20L1, PHF21A, PHF21B, PHF23, PHF3, PHF5A, PHF7, PHF8, PHGDH, PHGR1,
PHIP, PHKA2, PHKB, PHKG1, PHKG2, PHLDA1, PHLDA2, PHLDA3, PHLDB1, PHLDB2, PHLDB3, PHOSPHO2, PHOX2B, PHPT1, PHRF1, PHTF1, PHTF2, PHYHIP, PHYKPL, PI4K2B, PI4KA, PIANP, PIAS2, PIAS3, PIAS4,
PIBF1, PICALM, PICK1, PIDD1, PIERCE1, PIERCE2, PIEZO1, PIGB, PIGBOS1, PIGC, PIGF, PIGG, PIGH, PIGL, PIGM, PIGN, PIGO, PIGP, PIGQ, PIGS, PIGT, PIGU, PIGV, PIGW, PIGX,
PIGY, PIH1D1, PIH1D2, PIK3AP1, PIK3C2A, PIK3C3, PIK3CA, PIK3CD, PIK3CG, PIK3IP1, PIK3R1, PIK3R2, PIK3R3, PIK3R4, PIKFYVE, PIM2, PIM3, PIMREG, PIN4, PINLYP, PIP4K2A, PIP4K2B, PIP4K2C, PIP4P1, PIP4P2,
PIP5K1B, PIPOX, PISD, PITHD1, PITPNA, PITPNB, PITPNC1, PITPNM1, PITPNM2, PITX1, PIWIL2, PIWIL4, PJA1, PJA2, PJVK, PKD1, PKD1L2, PKD2, PKDCC, PKIA, PKIB, PKIG, PKM, PKMYT1, PKN1,
PKN2, PKN3, PKP1, PKP2, PKP3, PKP4, PLA2G12A, PLA2G15, PLA2G4C, PLA2G4D, PLA2G4F, PLA2G6, PLAA, PLAAT2, PLAAT3, PLAAT4, PLAC8, PLAG1, PLAT, PLAU, PLAUR, PLB1, PLCB1, PLCB2, PLCB3,
PLCD1, PLCE1, PLCG2, PLCH1, PLCL1, PLCL2, PLCXD1, PLD2, PLD3, PLEC, PLEK2, PLEKHA1, PLEKHA2, PLEKHA3, PLEKHA4, PLEKHA5, PLEKHA6, PLEKHA7, PLEKHA8, PLEKHB2, PLEKHD1, PLEKHF1, PLEKHG2, PLEKHG3, PLEKHG4,
PLEKHG5, PLEKHH1, PLEKHH3, PLEKHJ1, PLEKHM1, PLEKHM2, PLEKHM3, PLEKHN1, PLEKHO2, PLGRKT, PLIN3, PLK2, PLK3, PLK4, PLOD1, PLOD2, PLOD3, PLP2, PLPBP, PLPP4, PLPP5, PLPP6, PLPPR1, PLRG1, PLS1,
PLSCR1, PLSCR2, PLSCR3, PLSCR4, PLSCR5, PLTP, PLXNA2, PLXNA3, PLXNB1, PLXNB2, PLXNC1, PLXND1, PMAIP1, PMEL, PMEPA1, PMFBP1, PML, PMM1, PMM2, PMP22, PMPCA, PMPCB, PMS1, PMS2, PMVK,
PNISR, PNKD, PNKP, PNMA2, PNN, PNO1, PNPLA2, PNPLA4, PNPLA6, PNPLA7, PNPLA8, PNPT1, PNRC1, PNRC2, POC1A, POC1B, POC5, PODNL1, PODXL2, POFUT2, POFUT3, POFUT4, POGK, POGLUT1, POGLUT2,
POGZ, POLA1, POLA2, POLB, POLD4, POLDIP2, POLDIP3, POLE, POLE2, POLE3, POLE4, POLG, POLG2, POLH, POLI, POLK, POLL, POLM, POLN, POLQ, POLR1A, POLR1B, POLR1C, POLR1D, POLR1E,
POLR1G, POLR2A, POLR2B, POLR2C, POLR2D, POLR2G, POLR2H, POLR2I, POLR2J, POLR2K, POLR2L, POLR2M, POLR3A, POLR3B, POLR3C, POLR3D, POLR3E, POLR3G, POLR3GL, POLR3K, POLRMT, POM121, POM121C, POM121L2, POMGNT1,
POMK, POMP, POMT1, POMT2, PON2, POP1, POP4, POP5, POP7, POPDC1, POPDC3, POR, POT1, POU2F1, POU2F2, POU3F1, POU6F1, PPA2, PPAN, PPARA, PPARD, PPARGC1A, PPAT, PPCS, PPDPF,
PPEF1, PPFIA1, PPFIA3, PPFIA4, PPFIBP2, PPHLN1, PPIA, PPIB, PPIC, PPID, PPIE, PPIG, PPIH, PPIL1, PPIL2, PPIL3, PPIL4, PPIL6, PPIP5K2, PPL, PPM1A, PPM1D, PPM1F, PPM1G, PPM1H,
PPM1L, PPM1M, PPM1N, PPME1, PPP1CA, PPP1CB, PPP1CC, PPP1R10, PPP1R11, PPP1R12A, PPP1R12B, PPP1R12C, PPP1R13B, PPP1R13L, PPP1R14B, PPP1R15B, PPP1R16A, PPP1R18, PPP1R1B, PPP1R21, PPP1R26, PPP1R35, PPP1R37, PPP1R3B, PPP1R3D,
PPP1R3E, PPP1R42, PPP1R9A, PPP1R9B, PPP2CA, PPP2CB, PPP2R1A, PPP2R1B, PPP2R2A, PPP2R2C, PPP2R3A, PPP2R3B, PPP2R3C, PPP2R5A, PPP2R5B, PPP2R5C, PPP2R5E, PPP3CC, PPP3R1, PPP4C, PPP4R2, PPP4R3A, PPP4R3B, PPP5C, PPP5D1P,
PPP6C, PPP6R1, PPP6R3, PPT2, PPTC7, PQBP1, PRAC1, PRAC2, PRADC1, PRAF2, PRAG1, PRAME, PRCC, PRCD, PRCP, PRDM1, PRDM10, PRDM11, PRDM15, PRDM2, PRDM4, PRDM5, PRDM8, PRDX1, PRDX3,
PRDX5, PRDX6, PRELID1, PRELID2, PRELID3B, PREP, PREPL, PREX1, PREX2, PRH1, PRICKLE3, PRICKLE4, PRIM1, PRIM2, PRIMPOL, PRKAB1, PRKAB2, PRKACA, PRKACB, PRKAG1, PRKAG2, PRKAR1A, PRKAR2A, PRKAR2B, PRKCA,
PRKCB, PRKCD, PRKCE, PRKCH, PRKCI, PRKCQ, PRKCSH, PRKCZ, PRKD2, PRKD3, PRKDC, PRKN, PRKRA, PRKRIP1, PRLHR, PRLR, PRMT1, PRMT3, PRMT6, PRMT7, PRMT8, PRMT9, PRNP, PROM2, PRORP,
PROS1, PROSER1, PROSER3, PROX1, PRP4K, PRPF18, PRPF19, PRPF3, PRPF31, PRPF38A, PRPF38B, PRPF4, PRPF40A, PRPF40B, PRPF6, PRPH, PRPSAP1, PRR11, PRR12, PRR13, PRR14L, PRR15, PRR15L, PRR29, PRR3,
PRR34, PRR36, PRR4, PRR5, PRR5L, PRR7, PRR9, PRRC1, PRRC2A, PRRC2B, PRRC2C, PRRG2, PRRT1, PRRT1B, PRRT2, PRRT3, PRSS12, PRSS16, PRSS22, PRSS23, PRSS27, PRTG, PRUNE1, PRXL2A, PRXL2B,
PRXL2C, PSCA, PSD, PSD4, PSEN1, PSEN2, PSENEN, PSKH2, PSMA1, PSMA5, PSMA6, PSMA7, PSMB1, PSMB10, PSMB3, PSMB4, PSMB7, PSMB8, PSMB9, PSMC1, PSMC2, PSMC3IP, PSMC4, PSMC5, PSMC6,
PSMD1, PSMD10, PSMD11, PSMD12, PSMD13, PSMD14, PSMD2, PSMD3, PSMD4, PSMD6, PSMD7, PSMD8, PSMD9, PSME2, PSME3, PSME3IP1, PSME4, PSMF1, PSMG1, PSMG2, PSMG3, PSMG4, PSPH, PSRC1, PSTK,
PTAR1, PTBP1, PTBP3, PTCD1, PTCD2, PTCH1, PTDSS1, PTDSS2, PTEN, PTER, PTGES2, PTGES3, PTGES3L, PTGIS, PTGR1, PTGR2, PTGR3, PTGS1, PTGS2, PTH2, PTH2R, PTK2, PTK2B, PTK6, PTK7,
PTMA, PTMS, PTOV1, PTP4A1, PTP4A2, PTPA, PTPDC1, PTPN1, PTPN11, PTPN12, PTPN14, PTPN18, PTPN21, PTPN23, PTPN3, PTPN4, PTPN6, PTPN7, PTPN9, PTPRA, PTPRB, PTPRD, PTPRE, PTPRF, PTPRG,
PTPRJ, PTPRN2, PTPRS, PTPRU, PTRH1, PTRH2, PTRHD1, PTS, PTTG1IP, PTX3, PUF60, PUM2, PUM3, PURB, PUS1, PUS10, PUS7L, PUSL1, PVR, PWP1, PWWP2A, PWWP3A, PXDN, PXK, PXMP2,
PXMP4, PXN, PXT1, PXYLP1, PYCR1, PYCR2, PYCR3, PYGL, PYGO2, PYM1, PYROXD1, PYROXD2, PYURF, QARS1, QNG1, QPCTL, QRFP, QRICH1, QSER1, QSOX1, QTGAL, QTMAN, QTRT1, QTRT2, R3HCC1,
R3HCC1L, R3HDM2, R3HDM4, RAB10, RAB11A, RAB11B, RAB11FIP1, RAB11FIP2, RAB11FIP5, RAB12, RAB14, RAB17, RAB18, RAB19, RAB1A, RAB20, RAB21, RAB22A, RAB24, RAB25, RAB26, RAB27A, RAB27B, RAB28, RAB2A,
RAB2B, RAB30, RAB31, RAB32, RAB33A, RAB33B, RAB34, RAB35, RAB3A, RAB3B, RAB3D, RAB3GAP2, RAB3IL1, RAB3IP, RAB40C, RAB4A, RAB4B, RAB5A, RAB5C, RAB5IF, RAB6A, RAB6B, RAB6C, RAB6D, RAB7A,
RAB8A, RABEP2, RABEPK, RABGAP1L, RABGEF1, RABGGTA, RABGGTB, RABIF, RABL2A, RABL2B, RABL6, RAC1, RAC2, RAC3, RACGAP1, RACK1, RAD1, RAD17, RAD18, RAD21, RAD23A, RAD23B, RAD50, RAD51, RAD51AP1,
RAD51B, RAD51C, RAD51D, RAD52, RAD54L, RAD9A, RAD9B, RADIL, RAE1, RAET1E, RAG1, RAI1, RAI14, RALA, RALB, RALGAPA1, RALGAPB, RALGPS1, RALY, RAMAC, RAN, RANBP1, RANBP10, RANBP17, RANBP3,
RANBP9, RANGAP1, RANGRF, RAP1B, RAP1GAP, RAP1GDS1, RAP2A, RAP2B, RAP2C, RAPGEF1, RAPGEF3, RAPGEF4, RAPGEF5, RAPGEF6, RAPH1, RARA, RARB, RARRES1, RARS1, RARS2, RASA1, RASA2, RASAL1, RASAL2, RASD1,
RASEF, RASGEF1C, RASGRF1, RASGRP2, RASIP1, RASSF1, RASSF2, RASSF3, RASSF4, RASSF5, RASSF7, RASSF8, RAVER1, RAVER2, RB1, RB1CC1, RBAK, RBAK-RBAKDN, RBBP4, RBBP5, RBBP6, RBBP7, RBBP9, RBCK1, RBFOX2,
RBIS, RBKS, RBL1, RBL2, RBM12, RBM12B, RBM14, RBM15, RBM18, RBM19, RBM22, RBM24, RBM25, RBM26, RBM27, RBM28, RBM3, RBM33, RBM34, RBM38, RBM42, RBM45, RBM47, RBM48, RBM4B,
RBM6, RBM7, RBM8A, RBMS1, RBMS2, RBMS3, RBMX2, RBMXL1, RBP1, RBP5, RBPJ, RBPMS, RBPMS2, RBSN, RC3H1, RC3H2, RCAN1, RCAN3, RCBTB1, RCBTB2, RCC1, RCC1L, RCC2, RCCD1, RCE1,
RCHY1, RCN1, RCOR1, RCOR3, RCSD1, RDH10, RDH11, RDH13, RDH14, RDM1, RDX, RECQL, RECQL4, RECQL5, REDIC1, REEP1, REEP3, REEP5, REG4, RELA, RELCH, RELL1, RELT, REP15, REPIN1
